microRNA set: protein kinase B signaling (GO:0043491)
Species: Mus musculus
Database: miEAA, GO Annotations indirect mature

microRNAs (160):
mmu-let-7b-5p, mmu-let-7d-5p, mmu-miR-101a-3p, mmu-miR-106a-5p, mmu-miR-106b-5p, mmu-miR-1187, mmu-miR-1195, mmu-miR-1198-5p, mmu-miR-1199-5p, mmu-miR-122-5p, mmu-miR-124-3p, mmu-miR-124-5p, mmu-miR-125b-5p, mmu-miR-126a-3p, mmu-miR-129-5p, mmu-miR-130b-3p, mmu-miR-132-3p, mmu-miR-133a-3p, mmu-miR-139-5p, mmu-miR-141-3p, mmu-miR-142a-5p, mmu-miR-144-3p, mmu-miR-145a-5p, mmu-miR-148a-3p, mmu-miR-149-5p,
mmu-miR-150-5p, mmu-miR-152-3p, mmu-miR-155-5p, mmu-miR-15a-5p, mmu-miR-16-5p, mmu-miR-17-5p, mmu-miR-181b-5p, mmu-miR-182-5p, mmu-miR-1896, mmu-miR-18a-5p, mmu-miR-1912-3p, mmu-miR-1930-5p, mmu-miR-1948-3p, mmu-miR-1962, mmu-miR-199a-3p, mmu-miR-19a-3p, mmu-miR-19b-3p, mmu-miR-1a-3p, mmu-miR-1b-5p, mmu-miR-202-3p, mmu-miR-202-5p, mmu-miR-205-5p, mmu-miR-20a-5p, mmu-miR-20b-5p, mmu-miR-214-3p,
mmu-miR-216a-5p, mmu-miR-217-5p, mmu-miR-21a-5p, mmu-miR-223-3p, mmu-miR-23a-5p, mmu-miR-26a-5p, mmu-miR-26b-5p, mmu-miR-296-3p, mmu-miR-297a-5p, mmu-miR-297b-3p, mmu-miR-297b-5p, mmu-miR-297c-5p, mmu-miR-298-5p, mmu-miR-29a-3p, mmu-miR-29b-1-5p, mmu-miR-29b-2-5p, mmu-miR-29b-3p, mmu-miR-301a-3p, mmu-miR-301b-3p, mmu-miR-3064-5p, mmu-miR-3065-5p, mmu-miR-3085-3p, mmu-miR-3089-5p, mmu-miR-3090-5p, mmu-miR-30e-5p,
mmu-miR-324-3p, mmu-miR-327, mmu-miR-329-3p, mmu-miR-33-5p, mmu-miR-331-5p, mmu-miR-335-3p, mmu-miR-338-3p, mmu-miR-340-5p, mmu-miR-342-5p, mmu-miR-343, mmu-miR-344d-3p, mmu-miR-344e-3p, mmu-miR-344f-3p, mmu-miR-344g-3p, mmu-miR-346-3p, mmu-miR-3470a, mmu-miR-3473a, mmu-miR-3473c, mmu-miR-34b-5p, mmu-miR-351-5p, mmu-miR-362-3p, mmu-miR-362-5p, mmu-miR-365-3p, mmu-miR-369-3p, mmu-miR-374b-5p,
mmu-miR-376c-3p, mmu-miR-3969, mmu-miR-410-3p, mmu-miR-466a-3p, mmu-miR-466a-5p, mmu-miR-466b-3p, mmu-miR-466c-3p, mmu-miR-466d-3p, mmu-miR-466d-5p, mmu-miR-466e-3p, mmu-miR-466e-5p, mmu-miR-466f-3p, mmu-miR-466f-5p, mmu-miR-466h-5p, mmu-miR-466i-3p, mmu-miR-466i-5p, mmu-miR-466j, mmu-miR-466k, mmu-miR-466l-5p, mmu-miR-466m-3p, mmu-miR-466m-5p, mmu-miR-466n-3p, mmu-miR-466n-5p, mmu-miR-466o-3p, mmu-miR-466p-3p,
mmu-miR-466p-5p, mmu-miR-466q, mmu-miR-467f, mmu-miR-467g, mmu-miR-485-5p, mmu-miR-486a-5p, mmu-miR-494-3p, mmu-miR-499-5p, mmu-miR-5098, mmu-miR-5101, mmu-miR-5107-5p, mmu-miR-511-3p, mmu-miR-539-5p, mmu-miR-568, mmu-miR-590-3p, mmu-miR-669b-5p, mmu-miR-669m-3p, mmu-miR-669m-5p, mmu-miR-687, mmu-miR-696, mmu-miR-706, mmu-miR-709, mmu-miR-712-5p, mmu-miR-743a-3p, mmu-miR-743b-3p,
mmu-miR-758-3p, mmu-miR-760-3p, mmu-miR-7a-5p, mmu-miR-7b-5p, mmu-miR-878-5p, mmu-miR-879-5p, mmu-miR-883a-3p, mmu-miR-883a-5p, mmu-miR-883b-3p, mmu-miR-93-5p
